# WDR5B

Organism: Homo sapiens
Source: miEAA, NPInter mature

microRNAs (3):
- hsa-miR-1537-3p
- hsa-miR-16-1-3p
- hsa-miR-548s
